Cell type: Endothelial cells, Intestine
Species: Homo sapiens
Database: singleCellBase
Subtypes: Arterial (L); Arterial (M); Arterial (CP); Endothelium G2M-phase; Endothelium S-phase; Lymphatic; Venous (L); Venous (M) 1; Venous (M) 2; Venous (CP) 1; Venous (CP) 2
Papers: Mapping Development of the Human Intestinal Niche at Single-Cell Resolution | Spatiotemporal analysis of Human intestinal development at single-cell resolution
Tissue: Intestine

Markers, PMID 33278341 (4):
ECSSR, CLDN5, CDH5, KDR

Markers, PMID 33406409 (9):
- CDH5 (cadherin 5)
- CLDN5 (claudin 5)
- GJA4 (gap junction protein alpha 4)
- GJA5 (gap junction protein alpha 5)
- HEY1 (hes related family bHLH transcription factor with YRPW motif 1)
- IGFBP3 (insulin like growth factor binding protein 3)
- ITGB4 (integrin subunit beta 4)
- PECAM1 (platelet and endothelial cell adhesion molecule 1)
- UNC5B (unc-5 netrin receptor B)

Markers, PMID 33406409 (8):
CDH5, CLDN5, DLL4, GJA4, IGFBP3, PECAM1, PRND, UNC5B

Markers, PMID 33406409 (9):
IGFBP3, CLDN5, EDNRB, PECAM1, VWA1, GJA4, UNC5B, CDH5, AFG1L

Markers, PMID 33406409 (8):
- CDH5 (cadherin 5)
- PECAM1 (platelet and endothelial cell adhesion molecule 1)
- CLDN5 (claudin 5)
- IGFBP3 (insulin like growth factor binding protein 3)
- LGALS1 (galectin 1)
- GJA4 (gap junction protein alpha 4)
- UNC5B (unc-5 netrin receptor B)
- CHST1 (carbohydrate sulfotransferase 1)

Markers, PMID 33406409 (6):
- CDH5 (cadherin 5)
- CENPF (centromere protein F)
- CLDN5 (claudin 5)
- MKI67 (marker of proliferation Ki-67)
- PECAM1 (platelet and endothelial cell adhesion molecule 1)
- TOP2A (DNA topoisomerase II alpha)

Markers, PMID 33406409 (6):
PECAM1, CLDN5, GINS2, PCLAF, TYMS, CDH5

Markers, PMID 33406409 (6):
CDH5, CLDN5, LYVE1, PECAM1, PROX1, RELN

Markers, PMID 33406409 (9):
ACKR1, ADGRG6, APLNR, CDH5, CLDN5, MADCAM1, PECAM1, PRCP, VWF

Markers, PMID 33406409 (8):
- PECAM1 (platelet and endothelial cell adhesion molecule 1)
- LRG1 (leucine rich alpha-2-glycoprotein 1)
- PLVAP (plasmalemma vesicle associated protein)
- APLNR (apelin receptor)
- PRCP (prolylcarboxypeptidase)
- CDH5 (cadherin 5)
- MADCAM1 (mucosal vascular addressin cell adhesion molecule 1)
- CLDN5 (claudin 5)

Markers, PMID 33406409 (7):
- PECAM1 (platelet and endothelial cell adhesion molecule 1)
- APLNR (apelin receptor)
- CALCRL (calcitonin receptor like receptor)
- CLDN5 (claudin 5)
- PRCP (prolylcarboxypeptidase)
- MADCAM1 (mucosal vascular addressin cell adhesion molecule 1)
- CDH5 (cadherin 5)

Markers, PMID 33406409 (9):
APLNR, CCL2, CD69, CDH5, CLDN5, MADCAM1, PECAM1, PRCP, RGCC

Markers, PMID 33406409 (7):
- APLNR (apelin receptor)
- CDH5 (cadherin 5)
- CLDN5 (claudin 5)
- LDHB (lactate dehydrogenase B)
- MADCAM1 (mucosal vascular addressin cell adhesion molecule 1)
- PECAM1 (platelet and endothelial cell adhesion molecule 1)
- PRCP (prolylcarboxypeptidase)
